Organism: Rattus norvegicus
Source: Gene Ontology annotations
Aspect: biological process
Evidence codes: IBA biological aspect of ancestor; IDA direct assay; IEA electronic annotation; IEP expression pattern; IMP mutant phenotype; ISO sequence orthology; ISS sequence or structural similarity; TAS traceable author statement

Genes annotated directly (16):
- Nr5a2 (nuclear receptor subfamily 5, group A, member 2): acts upstream of, ISO | acts upstream of or within, ISO
- Scp2 (sterol carrier protein 2): acts upstream of or within, ISO | involved in, IDA PMID:9325339; IEA
- Slc27a2 (solute carrier family 27 member 2): involved in, IBA
- Amacr (alpha-methylacyl-CoA racemase): involved in, IDA PMID:8020470; IBA; ISO
- Acnat2 (acyl-coenzyme A amino acid N-acyltransferase 2): involved in, IBA
- Slc27a5 (solute carrier family 27 member 5): acts upstream of or within, ISO | involved in, IMP PMID:12454267; IBA
- Abcb11 (ATP binding cassette subfamily B member 11): involved in, IDA PMID:9545351; ISO
- Nr1h4 (nuclear receptor subfamily 1, group H, member 4): acts upstream of or within, ISO | involved in, IDA PMID:12754200; IMP PMID:27993716; IEA
- Acaa1a (acetyl-CoA acyltransferase 1A): involved in, IDA PMID:9325339; ISO
- Cyp7a1 (cytochrome P450 family 7 subfamily A member 1): acts upstream of or within, ISO | involved in, IEA
- Podn (podocan): involved in, IEA
- Cyp19a1 (cytochrome P450, family 19, subfamily a, polypeptide 1): involved in, IEP PMID:20026603
- Gba2 (glucosylceramidase beta 2): involved in, ISS; ISO
- Baat: acts upstream of or within, ISO | involved in, IBA
- Slc10a2 (solute carrier family 10 member 2): involved in, TAS PMID:15304498
- Hsd3b7 (hydroxy-delta-5-steroid dehydrogenase, 3 beta- and steroid delta-isomerase 7): involved in, TAS PMID:12679481

Genes annotated directly: involved in, ISO (4):
- Ugt2a1 (UDP glucuronosyltransferase family 2 member A1)
- Akr1c1 (aldo-keto reductase family 1, member C1)
- Ugt2a3 (UDP glucuronosyltransferase family 2 member A3)
- Sult2a1 (sulfotransferase family 2A member 1)

Genes annotated directly: acts upstream of or within, ISO (7):
- Abcc2 (ATP binding cassette subfamily C member 2)
- Arv1 (ARV1 fatty acid homeostasis modulator)
- Atp8b1 (ATPase phospholipid transporting 8B1)
- Cyp27a1 (cytochrome P450, family 27, subfamily a, polypeptide 1)
- Fabp1 (fatty acid binding protein 1)
- Lep (leptin)
- Nr1h3 (nuclear receptor subfamily 1, group H, member 3)

Shown not to apply (1):
- Gba2 : involved in, ISO

Further genes annotated to more specific terms (11):
Cyp7b1, Hnf1a, Cyp8b1, Star, Acox2, Errfi1, Akr1d1, Hsd17b10, Cyp39a1, Pex2, Abcd3

GO term: bile acid metabolic process
The chemical reactions and pathways involving bile acids, a group of steroid carboxylic acids occurring in bile, where they are present as the sodium salts of their amides with glycine or taurine.
Identifier: GO:0008206
Synonyms: bile acid metabolism
Parent terms: is a steroid metabolic process; is a monocarboxylic acid metabolic process
Child terms with annotated genes: bile acid conjugation (1); bile acid biosynthetic process (17)
